Disease: basal ganglia disease
Species: Homo sapiens
Database: Alliance of Genome Resources disease annotations
Description: A brain disease that is characterized by dysfunctional movement, located in basal ganglia that has material basis in diseased components of the basal ganglia and associated neural circuits.
Identifier: DOID:679
Synonyms: basal ganglia diseases; Basal Ganglia Disorder; basal ganglia disorders; Extrapyramidal Disorder; Extrapyramidal Disorders; Lenticulostriate Disorder
Parent terms: is a brain disease
Child terms with annotated genes: biotin-responsive basal ganglia disease (1); basal ganglia calcification (19); syndromic X-linked intellectual disability 5 (1); Parkinsonism (389); childhood-onset dystonia with optic atrophy and basal ganglia abnormalities (1); Waisman syndrome (1); Woodhouse-Sakati syndrome (1); basal ganglia cerebrovascular disease (1); Gilles de la Tourette syndrome (9); Huntington's disease (133); pantothenate kinase-associated neurodegeneration (7); multiple system atrophy (23); progressive supranuclear palsy (6); Wilson disease (8); Dystonia Musculorum Deformans (7); frontotemporal dementia (65)
Further genes annotated only to more specific terms: 593
Evidence codes: IAGP association of genotype and phenotype

Associated genes (1):
- FTL (ferritin light chain): implicated, IAGP PMID:11438811
